Organism: Escherichia coli K-12
Source: Gene Ontology annotations
Aspect: molecular function
Evidence codes: IBA biological aspect of ancestor; IDA direct assay; IEA electronic annotation

Genes annotated directly (1):
- argH: enables, IDA PMID:6762207; IEA; IBA

GO term: argininosuccinate lyase activity
Catalysis of the reaction: N-(L-arginino)succinate = fumarate + L-arginine.
Identifier: GO:0004056
Parent terms: is a amidine-lyase activity
